Relations of Homo sapiens ZNF99 in curated interaction databases, through Pathway Commons

ZNF99 interacts with DUSP26 (BioGRID) [PMID 27432908]; GLP1R (BioGRID) [PMID 28597972].